central nervous system maturation (GO:0021626)
Mus musculus, miEAA, GO Annotations indirect mature

microRNAs (8):
- mmu-miR-3473d
- mmu-miR-484
- mmu-miR-340-5p
- mmu-miR-19b-3p
- mmu-miR-3470a
- mmu-miR-532-3p
- mmu-miR-674-5p
- mmu-miR-682
